# integrin complex

Organism: Homo sapiens
Source: Harmonizome dataset COMPARTMENTS Curated Protein Localization Evidence Scores
Set type: cellular component
Association: protein-cellular component associations by integrating evidence from manual literature curation
Measurement: association by literature curation

A protein complex that is composed of one alpha subunit and one beta subunit, both of which are members of the integrin superfamily of cell adhesion receptors; the complex spans the plasma membrane and binds to extracellular matrix ligands, cell-surface ligands, and soluble ligands. (Gene Ontology, GO_0008305)

Genes (29):
ITGA8, ITGB3, ITGB2, ITGB5, ITGAD, ITGAL, ITGAV, ITGB7, ITGB1, ITGA11, ITGA1, ITGA2, ITGA3, ITGA4, ITGA10, ITGB8, ITGB4, ITGB6, ITGAE, ITGAM, ITGAX, ITGA9, ITGA5, LYN, TSPAN32,
ITGA6, ITGA7, ITGA2B, NPNT
